# Hypoglycosylation of alpha-dystroglycan

Organism: Homo sapiens
Source: DisGeNET, all sources
Class: Finding

Score 0.1 to 0.3 (10):
DAG1 FKTN LARGE1 POMT1 GMPPB POMT2 POMGNT1 FKRP POMK CRPPA

UMLS: C4015098
